Organism: Homo sapiens
Source: Enrichr library huMAP
Set type: proteins that physically interact with the named protein or belong to its complex
Resource: http://proteincomplexes.org/

Genes (41):
EBNA1BP2, FAU, G3BP1, G3BP2, HNRNPC, HNRNPU, HSP90AB1, MTHFD1, NOLC1, NPM3, PES1, RPF2, RPL10, RPL11, RPL13, RPL14, RPL21, RPL22, RPL26L1, RPL27A, RPL3, RPL30, RPL34, RPL37, RPL39,
RPL3L, RPLP2, RPS15, RPS15A, RPS20, RPS25, RPS27, RPS27A, RPS3, RPS3A, RPS4X, RPS5, RPS7, RPS8, RPS9, TUFM

Gene set: RPL27
